Goblet cell, Colonic crypt
Mus musculus, CellMarker 2.0

Cell Ontology: CL:0000160
Papers: An unsupervised method for physical cell interaction profiling of complex tissues. Nature methods 2021 (PMID 34253926)
Tissue: Colonic crypt
Condition: normal

Marker genes (2):
- Plet1 (placenta expressed transcript 1): experiment (PMID 34253926)
- Reg4 (regenerating islet-derived family, member 4): experiment (PMID 34253926)
